GO term: nitrilase activity
Species: Arabidopsis thaliana
Database: Gene Ontology annotations
Description: Catalysis of the reaction: a nitrile + H2O = a carboxylate + NH4+. Acts on a wide range of aromatic nitriles including (indole-3-yl)-acetonitrile and some aliphatic nitriles, and on the corresponding acid amides.
Identifier: GO:0000257
Parent terms: is a hydrolase activity, acting on carbon-nitrogen (but not peptide) bonds, in nitriles
Child terms with annotated genes: cyanoalanine nitrilase activity (1); indole-3-acetonitrile nitrilase activity (4)
Aspect: molecular function
Evidence codes: IBA biological aspect of ancestor; IDA direct assay; IEA electronic annotation

Genes annotated directly (4):
- NIT1 (nitrilase 1): enables, IDA PMID:11525507; IEA; IBA
- NIT4 (nitrilase 4): enables, IDA PMID:11060302; IEA; IBA
- NIT3 (nitrilase 3): enables, IDA PMID:11525507; IEA; IBA
- NIT2 (nitrilase 2): enables, IDA PMID:11525507; IEA; IBA
